# CDK11B

Organism: Homo sapiens
Source: Harmonizome dataset KEA Substrates of Kinases
Set type: kinase
Association: substrate-kinase associations from low-throughput or high-throughput phosphoproteomics data
Measurement: association by data aggregation

cyclin-dependent kinase 11B. This gene encodes a member of the serine/threonine protein kinase family. Members of this kinase family are known to be essential for eukaryotic cell cycle control. Due to a segmental duplication, this gene shares very high sequence identity with a neighboring gene. These two genes are frequently deleted or altered in neuroblastoma. The protein kinase encoded by this gene can be cleaved by caspases and may play a role in cell apoptosis. Alternative splicing results in multiple transcript variants. [provided by RefSeq, Apr 2014] (NCBI Entrez Gene Database, 984)

Genes (3):
- EIF3F (eukaryotic translation initiation factor 3 subunit F)
- KAT7 (lysine acetyltransferase 7)
- TH (tyrosine hydroxylase)

Link: http://www.ncbi.nlm.nih.gov/gene/984
